Mast cells, Blood
Lizard, singleCellBase

Papers: Single Cell Sequencing Analysis of Lizard Phagocytic Cell Populations and Their Role in Tail Regeneration
Tissue: Blood

Markers, PMID 32337387 (1):
CAP3
